Organism: Bos taurus
Source: Gene Ontology annotations
Aspect: biological process
Evidence codes: IBA biological aspect of ancestor; IEA electronic annotation; ISS sequence or structural similarity

Genes annotated directly (3):
- CYLD (CYLD lysine 63 deubiquitinase): involved in, ISS
- SHARPIN (SHANK associated RH domain interactor): involved in, ISS
- SPATA2 (spermatogenesis associated 2): involved in, IBA; IEA

Genes annotated directly: involved in, IEA (4):
OTULIN, PYCARD, SYK, TMC8

Further genes annotated to more specific terms (18):
ADAM10, ADAM17, ADIPOQ, APOA1, BIRC7, CPNE1, CSN2, F2RL1, F6R8Z4, GPS2, H2BC11, LAPTM5, MMP8, NOL3, NR1H4, RIPK1, TAX1BP1, TRAF2

GO term: regulation of tumor necrosis factor-mediated signaling pathway
Any process that modulates the rate or extent of the tumor necrosis factor-mediated signaling pathway. The tumor necrosis factor-mediated signaling pathway is the series of molecular signals generated as a consequence of tumor necrosis factor binding to a cell surface receptor.
Identifier: GO:0010803
Synonyms: regulation of TNF signaling; regulation of TNF-mediated signaling pathway; regulation of tumor necrosis factor-mediated signalling pathway
Parent terms: is a regulation of cytokine-mediated signaling pathway
Regulates: regulates tumor necrosis factor-mediated signaling pathway
Child terms with annotated genes: negative regulation of tumor necrosis factor-mediated signaling pathway (11); positive regulation of tumor necrosis factor-mediated signaling pathway (7)
